Organism: Homo sapiens
Source: Enrichr
Each entry lists enzymes and proteins linked to a metabolite.

Phosphoribosyl Pyrophosphate: PRPS2, NAMPT, QPRT, PRPS1, PPAT, NAPRT, HPRT1, PRPS1L1
Pregnenolone: CYP17A1, STS, SULT2B1, HSD3B1, CYP21A2, HSD3B2, CYP7B1
Myristoyl-CoA: HADHB, MECR, ACADVL, ACADM, ACOX3, ACADL, ACAA2
Phosphoenolpyruvic Acid: PKM, NANS, PKLR, ENO2, ENO3, PCK2, PCK1
Succinyl-CoA: ALAS2, SUCLA2, OXCT1, DLST, SUCLG2, DLD, SUCLG1, OGDH
N10-Formyl-THF: MTFMT, ATIC, MTHFD2, MTHFD1L, MTHFD1, GART
4-Hydroxyphenylpyruvic Acid: IL4I1, GOT2, TAT, MIF, HPD
SM(d18:0/22:1): SMPD4, SMPD3, SGMS2, SGMS1, SMPD2, SMPD1
Pyruvaldehyde: GRHPR, AOC3, MAOB, MAOA, GLO1, AKR1B10
Serotonin: DDC, MAOB, MAOA, INMT, METTL6, IDO1, IDO2
Crotonoyl-CoA: ACOX3, HADHA, EHHADH, ACADSB, ECHS1, ACADS, GCDH
4a-Carbinolamine Tetrahydrobiopterin: QDPR, TPH2, TPH1, TH, PCBD1
Tetrahydrobiopterin: QDPR, TPH2, TPH1, TH, SPR, PAH, AKR1B10, DHFR
Tryptophan: IL4I1, TPH2, TPH1, TDO2, WARS2, IDO1, IDO2
Phenylpyruvic Acid: IL4I1, GOT2, TAT, MIF, HPD
UDP-GlcNAc: DPAGT1, B3GNT4, B3GNT3, OGT, UAP1, GNE
PGH2: PTGIS, PTGES3, TBXAS1, PTGES, PTGS1, PTGS2, PTGDS
Melatonin: CYP1A2, CYP1A1, CYP1B1, IDO1, IDO2
Chloroacetaldehyde: ALDH3A2, CYP2B6, ALDH2, CYP3A4, CYP3A5
beta-D-Fructose: MGAM, SI, SORD, KHK, HK1, HK3, HK2
Dihydroxyacetone Phosphate: TPI1, GPD1, GNPAT, GPD2, GPD1L, ALDOC, ALDOB
dATP: PKM, NME1-NME2, PKLR, NME4, NME6, NME2
dGTP: PKM, NME1-NME2, PKLR, NME4, NME6, NME2
dIDP: NME1-NME2, NME4, NME6, NUDT16, NME2
dITP: NME1-NME2, NME4, NME6, NME1, NME2
dTDP: NME1-NME2, ENTPD8, NME4, NME6, NME1, NME2
dTTP: NME1-NME2, ENTPD8, NME4, NME6, NME1, NME2
dUDP: RRM2, NME1-NME2, RRM1, RRM2B, NME4, NME6, NME1, NME2
4-Aminobutyraldehyde: ALDH3A2, ALDH7A1, ALDH2, AOC1, ALDH9A1
Oxidized Glutathione: PRDX6, GPX3, GPX2, GSR, GPX4, GPX7, GPX8
sn-Glycero-3-phosphate: PGS1, GPD1, GPAM, GPD2, GPAT2, GPD1L, GK2, GPCPD1
trans,trans-Farnesyl Diphosphate: FDPS, FNTB, FNTA, GGPS1, PDSS2, PDSS1, DHDDS, FDFT1
Isopentenyl-diphosphate: FDPS, IDI1, IDI2, GGPS1, PDSS2, PDSS1, MVD
11-cis-Retinol: RDH11, RDH10, RDH5, LRAT, RPE65
dUMP: DTYMK, TK1, NT5C1B-RDH14, TK2, TYMS
Ribose 5-Phosphate: RBKS, PRPS2, RPIA, PRPS1, PRPS1L1, TKT, PGM2, PGM1
11beta-Hydroxyandrost-4-ene-3,17-dione: HSD17B1, CYP11B2, HSD17B6, HSD17B7, HSD17B12, HSD11B1

Collection: Metabolomics Workbench Metabolites 2022
